Disease: autosomal dominant intellectual developmental disorder 71 with behavioral abnormalities
Species: Homo sapiens
Database: Rat Genome Database disease ontology annotations
Description: An autosomal dominant intellectual developmental disorder characterized by global developmental delay with hypotonia, speech delay, and variably impaired cognitive development that has material basis in heterozygous mutation in the RFX7 gene on chromosome 15q21.
Identifier: DOID:0061044
Synonyms: autosomal dominant intellectual developmental disorder 71; MRD71
Parent terms: is a autosomal dominant intellectual developmental disorder
Evidence codes: IAGP association of genotype and phenotype

Genes annotated directly (1):
- RFX7 (regulatory factor X7): IAGP from ClinVar; IAGP from OMIM; IAGP from ClinVar PMID:25741868
